positive regulation of MDA-5 signaling pathway
Gallus gallus, Gene Ontology annotations

Any process that activates or increases the frequency, rate or extent of MDA-5 signaling pathway.

Identifier: GO:1900245
Synonyms: positive regulation of IFIH1 signaling pathway; positive regulation of MDA-5 signalling pathway; positive regulation of melanoma differentiation-associated gene 5 signaling pathway; up regulation of IFIH1 signaling pathway; up regulation of MDA-5 signaling pathway; up regulation of melanoma differentiation-associated gene 5 signaling pathway
Parent terms: is a positive regulation of immune effector process; is a regulation of MDA-5 signaling pathway; is a positive regulation of pattern recognition receptor signaling pathway; is a positive regulation of intracellular signal transduction
Regulates: positively regulates MDA-5 signaling pathway
Aspect: biological process
Evidence codes: IEA electronic annotation

Genes annotated directly (3):
- ANKRD17 (ankyrin repeat domain 17): involved in, IEA
- DDX60 (DExD/H-box helicase 60): involved in, IEA
- DHX58 (DExH-box helicase 58): involved in, IEA
